miR-503-5p
Homo sapiens, TargetScan Human 7.2

Method: predicted from conserved seed matches in 3' UTRs; 8mer sites are usually the strongest, then 7mer-m8 and 7mer-A1

Predicted targets whose best site is 7mer-a1 (251):
AC068987.1, ACVR2B, ADGRL1, AGO3, AIFM1, AK4, AKIRIN1, AKT3, ANKRD13B, ANKS1A, ANLN, APLN, AQP11, ARHGAP20, ARL2, ARPP19, B3GALT1, BCL2, BCL9L, BMPR1A, BPTF, BTAF1, BTF3, BTLA, BTRC,
BZW1, C1orf21, C2orf72, CACUL1, CAPN6, CASR, CAST, CBFA2T3, CBX2, CBX5, CC2D1B, CCDC6, CCND3, CCNYL1, CD28, CD2AP, CDC25A, CDC37L1, CDC42SE2, CDCA2, CDCA4, CDK5R1, CHAC1, CHEK1, CLCN5,
CLDN12, CMPK1, CNNM2, CRK, CTDSPL, CXCL10, CYB561D1, CYP26B1, DCAF7, DESI1, DIAPH2, DIXDC1, DNAAF9, DNAJA2, DNAJC16, DRC5, DYRK1B, E2F3, EED, EIF4E, EPB41L4B, ERLIN2, ESRP1, EXTL3, FAM110C,
FBXO21, FCHSD2, FGF2, FGF7, FHDC1, FKRP, FOSL1, FOSL2, FOXK1, FP15737, FSTL1, G2E3, GAN, GAREM1, GBA2, GHR, GJA9, GLCE, GNAI3, GPR174, GPR63, HECTD1, HECTD4, HELZ, HIPK2,
HNRNPA1, HSPA4L, HSPE1-MOB4, IHH, IKBKB, IPO7, IPO9, IPPK, ISLR, ISM2, KCNK10, KDSR, KIF23, KIF5A, KIF5C, LHX4, LONRF3, LPP, LSM11, MAP2K1, MARCHF9, MIGA1, MIGA2, MINDY2, MMAB,
MOB3B, MOB4, MYLK, MYO5A, N4BP1, NAV1, NBEAL1, NCKAP1L, NECTIN1, NEK10, NFE2L1, NISCH, NKD1, NLRP1, NMNAT2, NOL4L, NUFIP2, NUP50, NYNRIN, OCRL, OTUD4, PAFAH1B2, PAM, PAPPA, PARD6B,
PDAP1, PDCD4, PDZD8, PEX13, PGM2L1, PHACTR2, PI4K2B, PIK3C2A, PIK3R1, PIP4P2, PLAGL1, PNRC2, PPM1D, PPP1R11, PRDM4, PRR11, PSKH1, PTGFR, PTGR3, PTPN3, PTPN4, RAB35, RAB9B, RAF1, RASGEF1B,
RECK, RGP1, RIMKLB, RNF138, RNF144B, RPS6KA6, RSPO3, RUBCNL, SCAI, SENP5, SESTD1, SETD1B, SETD6, SKI, SLC20A2, SLC25A37, SLC2A14, SLC2A3, SLC35G1, SLC4A4, SLC6A11, SLIT2, SMAD7, SMURF1, SMURF2,
SNTB2, SOCS5, SOCS6, SPRED1, SPTBN2, SRPRA, SRSF10, ST8SIA3, STOX2, STRN, STYX, SYDE2, SYT3, TENT2, TFCP2L1, THUMPD1, TLK1, TLL1, TMC7, TMCC1, TMEM178B, TMEM74B, TNFSF13B, TRABD2B, TRAK1,
TSC22D2, TSPYL2, UBN2, UHMK1, UNC13A, USP31, VPS37C, WBP11, WEE1, WIPI2, WNT2B, WNT3A, WNT4, WNT7A, XPO4, YOD1, YTHDC1, ZBTB39, ZC3H11A, ZC3H6, ZHX3, ZMAT3, ZNF449, ZNF622, ZNF697,
ZNRF2

Predicted targets whose best site is 7mer-m8 (43):
- PHOX2B (paired like homeobox 2B)
- CHPF (chondroitin polymerizing factor)
- PTK7 (protein tyrosine kinase 7 (inactive))
- JARID2 (jumonji and AT-rich interaction domain containing 2)
- BTBD19 (BTB domain containing 19)
- PPP3CB (protein phosphatase 3 catalytic subunit beta)
- KLHL3 (kelch like family member 3)
- TLCD3B (TLC domain containing 3B)
- STEAP3 (STEAP3 metalloreductase)
- FANCA (FA complementation group A)
- MIEF1 (mitochondrial elongation factor 1)
- WDR55 (WD repeat domain 55)
- ZNF74 (zinc finger protein 74)
- LARP1 (La ribonucleoprotein 1, translational regulator)
- G3BP1 (G3BP stress granule assembly factor 1)
- JOSD2 (Josephin domain containing 2)
- CFAP73 (cilia and flagella associated protein 73)
- PIP4P1 (phosphatidylinositol-4,5-bisphosphate 4-phosphatase 1)
- ASB6 (ankyrin repeat and SOCS box containing 6)
- EPOR (erythropoietin receptor)
- NUTF2 (nuclear transport factor 2)
- LRCH4 (leucine rich repeats and calponin homology domain containing 4)
- SLC25A29 (solute carrier family 25 member 29)
- EIF4G1 (eukaryotic translation initiation factor 4 gamma 1)
- AP3D1 (adaptor related protein complex 3 subunit delta 1)
- MIDN (midnolin)
- ENSG00000255835
- ACHE (acetylcholinesterase (Yt blood group))
- SRCAP (Snf2 related CREBBP activator protein)
- ZNF217 (zinc finger protein 217)
- ATP5MF-PTCD1 (ATP5MF-PTCD1 readthrough)
- BSN (bassoon presynaptic cytomatrix protein)
- ZDHHC18 (zDHHC palmitoyltransferase 18)
- CDH4 (cadherin 4)
- PAX2 (paired box 2)
- SLC52A3 (solute carrier family 52 member 3)
- TPRG1 (tumor protein p63 regulated 1)
- CCAR2 (cell cycle and apoptosis regulator 2)
- POM121 (POM121 transmembrane nucleoporin)
- TLN1 (talin 1)
- NFYA (nuclear transcription factor Y subunit alpha)
- PTCD1 (pentatricopeptide repeat domain 1)
- PCDHB16 (protocadherin beta 16)

Predicted targets whose best site is 8mer (18):
- ZNF629 (zinc finger protein 629)
- CACNA1I (calcium voltage-gated channel subunit alpha1 I)
- MTMR11 (myotubularin related protein 11)
- ZER1 (zyg-11 related cell cycle regulator)
- FSTL4 (follistatin like 4)
- ZNF423 (zinc finger protein 423)
- RAD9A (RAD9 checkpoint clamp component A)
- ATOH1 (atonal bHLH transcription factor 1)
- USP2 (ubiquitin specific peptidase 2)
- KIF1C (kinesin family member 1C)
- MAPK8IP2 (mitogen-activated protein kinase 8 interacting protein 2)
- RNF41 (ring finger protein 41)
- PABIR1 (PP2A Aalpha (PPP2R1A) and B55A (PPP2R2A) interacting phosphatase regulator 1)
- LRRC58 (leucine rich repeat containing 58)
- PPFIA3 (PPFI scaffold protein A3)
- CCND2 (cyclin D2)
- TNPO1 (transportin 1)
- RICTOR (RPTOR independent companion of MTOR complex 2)
